# LEOPARD syndrome 1

Organism: Homo sapiens
Source: GenCC gene-disease validity submissions

Genes (1):
- PTPN11 (protein tyrosine phosphatase non-receptor type 11): strong (autosomal dominant, Genomics England PanelApp) PMID:11704759 PMID:12529711; strong (autosomal dominant, Labcorp Genetics (formerly Invitae)) PMID:21533187; definitive (autosomal dominant, G2P) PMID:11992261 PMID:12058348; strong (autosomal dominant, PanelApp Australia) PMID:11704759 PMID:21533187

Identifier: MONDO:0100082
